# COL23A1

Organism: Homo sapiens
Source: Harmonizome dataset Pathway Commons Protein-Protein Interactions
Set type: interacting protein
Association: protein-protein associations from low-throughput or high-throughput protein-protein interaction data
Measurement: association by data aggregation

collagen, type XXIII, alpha 1. COL23A1 is a member of the transmembrane collagens, a subfamily of the nonfibrillar collagens that contain a single pass hydrophobic transmembrane domain (Banyard et al., 2003 [PubMed 12644459]).[supplied by OMIM, Mar 2008] (NCBI Entrez Gene Database, 91522)

Genes (12):
COLGALT1, COLGALT2, CRTAP, FURIN, NAA38, P3H1, P3H2, P3H3, PLOD1, PLOD2, PLOD3, PPIB

Link: http://www.ncbi.nlm.nih.gov/gene/91522
